Organism: Homo sapiens
Source: Harmonizome dataset GO Biological Process Annotations 2015
Set type: biological process

Genes (66):
AKAP6, ANK2, ANK3, CACNA1I, CAV3, CHRNA1, CHRNA4, CHRNB2, CHRNB4, CLN3, DMD, DPP6, DRD1, FGF12, GJA1, GJA5, GJC1, GJD2, GLRA1, GNA11, GNAQ, GPD1L, GPER1, GPR88, GRIK2,
HCN4, KCNA1, KCNA2, KCNA5, KCNC2, KCND2, KCNE1, KCNE2, KCNE5, KCNH2, KCNJ2, KCNMB2, KCNMB3, KCNMB4, KCNQ1, MYH14, NEDD4L, NUP155, P2RX1, P2RX2, P2RX3, P2RX4, P2RX7, PKP2, RYR2,
SCN10A, SCN11A, SCN1A, SCN1B, SCN2A, SCN2B, SCN3A, SCN3B, SCN4A, SCN4B, SCN5A, SCN7A, SCN8A, SCN9A, SNTA1, SRI

Gene set: action potential
A process in which membrane potential cycles through a depolarizing spike, triggered in response to depolarization above some threshold, followed by repolarization. This cycle is driven by the flow of ions through various voltage gated channels with different thresholds and ion specificities. (Gene Ontology, GO_0001508)
Link: http://amigo.geneontology.org/amigo/term/GO:0001508
